Organism: Nakaseomyces glabratus CBS 138
Source: Gene Ontology annotations
Aspect: biological process
Evidence codes: IEA electronic annotation

Genes annotated directly (2):
- CAGL0L10516g: acts upstream of or within, IEA
- CAGL0M10197g: acts upstream of or within, IEA

GO term: ribosomal large subunit assembly
The aggregation, arrangement and bonding together of constituent RNAs and proteins to form the large ribosomal subunit.
Identifier: GO:0000027
Parent terms: is a protein-RNA complex assembly; part of ribosome assembly; part of ribosomal large subunit biogenesis
